Disease: Coffin-Siris syndrome 9
Species: Danio rerio
Database: Alliance of Genome Resources disease annotations
Description: An Coffin-Siris syndrome characterized by mild intellectual disability, dysmorphic facial features, hypertrichosis, microcephaly, growth deficiency, and hypoplastic fifth toenails that has material basis in an autosomal dominant mutation of the SOX11 gene on chromosome 2p25.2.
Identifier: DOID:0070057
Synonyms: autosomal dominant mental retardation 27; autosomal dominant non-syndromic intellectual disability 27; CSS9; IDDMOH; intellectual developmental disorder with microcephaly and with or without ocular malformations or hypogonadotropic hypogonadism; INTELLECTUAL DISABILITY, AUTOSOMAL DOMINANT 27
Parent terms: is a autosomal dominant intellectual developmental disorder; is a Coffin-Siris syndrome
Evidence codes: IEA electronic annotation

Associated genes (2):
- sox11a (SRY-box transcription factor 11a): implicated via orthology, IEA based on SOX11 (Hsa)
- sox11b (SRY-box transcription factor 11b): implicated via orthology, IEA based on SOX11 (Hsa)
